Organism: Homo sapiens
Source: Harmonizome dataset HMDB Metabolites of Enzymes
Set type: metabolite
Association: protein-metabolite associations by manual literature curation
Measurement: association by literature curation

Genes (34):
PNPLA4, CETP, APOB, LIPA, APOC3, CPT1B, CPT1A, DGAT2, APOE, APOA5, APOA1, LPL, CES1, MOGAT1, MGLL, LIPC, LIPE, PNLIPRP2, MOGAT2, CPT2, PNLIP, SLC27A1, PNPLA3, APOA4, DGAT1,
P4HB, LIPG, MOGAT3, PLB1, CEL, PNLIPRP1, LIPF, CD36, MTTP

Gene set: TG(18:0/22:5(4Z,7Z,10Z,13Z,16Z)/20:4(8Z,11Z,14Z,17Z))
Link: http://www.hmdb.ca/metabolites/HMDB45284
